# Sagittal craniosynostosis

Organism: Homo sapiens
Source: DisGeNET, all sources
Class: Congenital Abnormality

Score 0.1 to 0.3 (18):
FGFR2 BBS9 ATP1A3 GNAS H3-3A HNRNPK IL11RA KRAS DPF2 SON ZIC1 CDC45 RECQL4 RAB23 TSPEAR-AS1 TSPEAR IFT122 TBC1D24

Score below 0.1, mostly text-mined (17):
BMP2, TWIST1, ALPP, ATHS, ERF, FGFR1, GLI3, MSX2, NELL1, SLPI, TERT, AXIN2, CCL27, ATRNL1, PDLIM3, NAT10, ASRGL1

UMLS: C0432123
